retina development in camera-type eye
Sus scrofa, Gene Ontology annotations

The process whose specific outcome is the progression of the retina over time, from its formation to the mature structure. The retina is the innermost layer or coating at the back of the eyeball, which is sensitive to light and in which the optic nerve terminates.

Identifier: GO:0060041
Synonyms: retina development in camera-style eye
Parent terms: is a animal gross anatomical part developmental process; part of camera-type eye development
Child terms with annotated genes: retinal pigment epithelium development (2); neural retina development (23); retina morphogenesis in camera-type eye (23); retina vasculature development in camera-type eye (7)
Aspect: biological process
Evidence codes: IBA biological aspect of ancestor; IEA electronic annotation; ISS sequence or structural similarity

Genes annotated directly (1):
- SOX9 (SRY-box transcription factor 9): involved in, ISS

Genes annotated directly: involved in, IBA (8):
- CNGA3 (cyclic nucleotide gated channel subunit alpha 3)
- DCLK2 (doublecortin like kinase 2)
- PAX4 (paired box 4)
- PDE6A (phosphodiesterase 6A)
- PDE6B (phosphodiesterase 6B)
- RD3 (RD3 regulator of GUCY2D)
- RP1
- SAXO6 (stabilizer of axonemal microtubules 6)

Genes annotated directly: involved in, IEA (6):
- CHD7 (chromodomain helicase DNA binding protein 7)
- DCX (doublecortin)
- DLL1 (delta like canonical Notch ligand 1)
- LHX1 (LIM homeobox 1)
- SLC1A1 (solute carrier family 1 member 1)
- ZNF513 (zinc finger protein 513)

Further genes annotated to more specific terms (33):
ACTL6A ATOH7 COL4A1 CRB1 CRB2 CYP1B1 HIPK1 HIPK2 LRP5 ME3 MED1 MEGF11 NEUROD1 NEUROD4 NRL NRP1 PDGFRA PDGFRB PROM1 PROX1 PROX2 PTF1A PTPRM RBP4 RDH13
RS1 SAMD7 SMARCA4 SMARCD3 TBC1D32 TFAP2B TSPAN12 ZHX2
